# GO0043280 positive regulation of cysteine type endopeptidase activity involved in apoptotic process

Organism: Homo sapiens
Source: miEAA, miRWalk GO mature

microRNAs (100):
- hsa-let-7a-5p
- hsa-let-7b-5p
- hsa-let-7c
- hsa-let-7c-5p
- hsa-let-7e-5p
- hsa-let-7f-2-3p
- hsa-let-7f-5p
- hsa-let-7g-5p
- hsa-miR-1-3p
- hsa-miR-100-5p
- hsa-miR-103a-3p
- hsa-miR-122-5p
- hsa-miR-124-3p
- hsa-miR-125b-5p
- hsa-miR-128-3p
- hsa-miR-130b-5p
- hsa-miR-132-3p
- hsa-miR-135a-5p
- hsa-miR-138-5p
- hsa-miR-141-3p
- hsa-miR-145-5p
- hsa-miR-147a
- hsa-miR-148a-3p
- hsa-miR-148b-3p
- hsa-miR-155-5p
- hsa-miR-15a-5p
- hsa-miR-15b-5p
- hsa-miR-16-5p
- hsa-miR-17-5p
- hsa-miR-181a-5p
- hsa-miR-181b-5p
- hsa-miR-181c-5p
- hsa-miR-181d-5p
- hsa-miR-186-5p
- hsa-miR-18a-3p
- hsa-miR-18a-5p
- hsa-miR-192-5p
- hsa-miR-193b-3p
- hsa-miR-199a-5p
- hsa-miR-19a-3p
- hsa-miR-19b-3p
- hsa-miR-200c-3p
- hsa-miR-205-5p
- hsa-miR-20a-5p
- hsa-miR-21-5p
- hsa-miR-215-5p
- hsa-miR-216a-5p
- hsa-miR-217-5p
- hsa-miR-22-3p
- hsa-miR-221-3p
- hsa-miR-222-3p
- hsa-miR-24-3p
- hsa-miR-26a-5p
- hsa-miR-26b-5p
- hsa-miR-29a-3p
- hsa-miR-302b-3p
- hsa-miR-30a-3p
- hsa-miR-320a-3p
- hsa-miR-320b
- hsa-miR-324-5p
- hsa-miR-328-3p
- hsa-miR-330-5p
- hsa-miR-331-3p
- hsa-miR-335-5p
- hsa-miR-346
- hsa-miR-34a-5p
- hsa-miR-34b-3p
- hsa-miR-34b-5p
- hsa-miR-34c-5p
- hsa-miR-372-3p
- hsa-miR-375-3p
- hsa-miR-376a-3p
- hsa-miR-376a-5p
- hsa-miR-376b-3p
- hsa-miR-376c-3p
- hsa-miR-378a-3p
- hsa-miR-412-3p
- hsa-miR-421
- hsa-miR-423-5p
- hsa-miR-429
- hsa-miR-449a
- hsa-miR-449b-5p
- hsa-miR-449c-5p
- hsa-miR-451a
- hsa-miR-455-3p
- hsa-miR-484
- hsa-miR-505-3p
- hsa-miR-505-5p
- hsa-miR-615-3p
- hsa-miR-629-3p
- hsa-miR-652-3p
- hsa-miR-744-5p
- hsa-miR-769-3p
- hsa-miR-877-3p
- hsa-miR-9-5p
- hsa-miR-92a-3p
- hsa-miR-92b-3p
- hsa-miR-940
- hsa-miR-98-5p
- hsa-miR-99a-5p
